diaminohydroxyphosphoribosylaminopyrimidine deaminase activity
Arabidopsis thaliana, Gene Ontology annotations

Catalysis of the reaction: 2,5-diamino-6-hydroxy-4-(5-phosphoribosylamino)-pyrimidine + H2O + H+ = 5-amino-6-(5-phosphoribosylamino)uracil + NH4.

Identifier: GO:0008835
Synonyms: 2,5-diamino-6-(ribosylamino)-4(3H)-pyrimidinone 5'-phosphate deaminase activity
Parent terms: is a hydrolase activity, acting on carbon-nitrogen (but not peptide) bonds, in cyclic amidines; is a deaminase activity
Aspect: molecular function
Evidence codes: IBA biological aspect of ancestor; IEA electronic annotation

Genes annotated directly (2):
- PHS1: enables, IEA; IBA
- PyrD (Cytidine/deoxycytidylate deaminase family protein): enables, IEA; IBA
